PD216815
Homo sapiens, Probes & Drugs

Targets (17):
- NPC1 (NPC intracellular cholesterol transporter 1): biochemical pActivity 5.9
- NFKB2 (nuclear factor kappa B subunit 2): biochemical pActivity 5.97
- NFKB1 (nuclear factor kappa B subunit 1): biochemical pActivity 5.97
- TP53 (tumor protein p53): biochemical pActivity 4.8
- MEN1 (menin 1): biochemical pActivity 4.6
- FTL (ferritin light chain): biochemical pActivity 4.95
- RELA (RELA proto-oncogene, NF-kB subunit): biochemical pActivity 5.97
- LMNA (lamin A/C): biochemical pActivity 4.45
- SKA: biochemical pActivity 5.72
- ALDH1A1 (aldehyde dehydrogenase 1 family member A1): biochemical pActivity 4.4
- AMPC: biochemical pActivity 6.25
- SMN1 (survival of motor neuron 1, telomeric): biochemical pActivity 5.35
- KMT2A (lysine methyltransferase 2A): biochemical pActivity 4.6
- RORC (RAR related orphan receptor C): biochemical pActivity 4.5
- MAPT (microtubule associated protein tau): biochemical pActivity 4.47
- ABL1 (ABL proto-oncogene 1, non-receptor tyrosine kinase): biochemical pActivity 7.05
- RAB9A (RAB9A, member RAS oncogene family): biochemical pActivity 6.3
